Organism: Homo sapiens
Source: Harmonizome dataset Heiser et al., PNAS, 2011 Cell Line Gene Expression Profiles (part 1 of 2)
Set type: cell line
Association: gene-cell line associations by differential expression of gene across cell lines
Measurement: gene expression by microarray

High expression (2086):
CHMP4C, GPR157, TPD52L2, WWP1, CDH17, TH, TOM1L2, ARFRP1, TTC19, MRPL13, DDX25, CDH10, TAC4, PKHD1L1, ADNP, ZNF7, GNA14, DRC3, GAL3ST2, ZGPAT, APOF, TRAV20, RAI1, ARFGEF2, PRPF6,
ECM1, EPO, PNMT, SNX16, MED9, TRIB1, SLC10A5, SPAG1, SP2, ATP1A2, RSPH1, CLCN7, ZFAND1, MMP25, SPNS2, CACNG1, FCGRT, STAU1, FAM131B, MUC2, MTBP, UCKL1, ZNF16, SLC2A4RG, ENPP3,
DNAJC5, CDK5RAP3, NKX3-1, GAPVD1, ZSWIM7, ZNF251, RGS22, PPP1R16A, ZNF689, RASD1, XKRX, COMMD5, SLC7A13, AKAP10, PITPNM1, PNPLA2, ZFTRAF1, VAMP5, RNF11, TNFRSF6B, SMCR8, IQUB, ATP6V1C1, ATPAF2, STIP1,
SREBF1, MPV17L, BAD, MYRIP, UPK1A, ATP5F1E, KCTD5, CFAP92, GOLGA1, DNAI7, PBX3, NCALD, PNPO, POLR2K, RBM12B, PMM2, OR52E2, RNF139, UGT2B10, FLCN, GFER, LRRC26, WASHC5, TPPP3, PSMB7,
SPTY2D1, SAMD10, TYW2, HS3ST6, DDX27, FAM117A, ALDOA, CSTF1, BCAS4, MAF1, GRINA, CBX1, STRN3, ZNFX1, HMG20B, IMPA1, TMPRSS4, VPS13B, ADRM1, ZNF250, SELENOW, NUDT16L1, CHMP7, LRIT3, SERPINI1,
EXOSC4, EPN2, SHARPIN, ASB7, DPM2, DPM1, MORN2, PPP6C, VIRMA, ALKBH5, PLA2G12A, STX5, BIRC6, OTUB1, CADM2, KL, RNF19A, PHB1, HK2, MARK2, KIF13B, DCTN6, FAM91A1, COPZ2, SSNA1,
HEATR5A, WNK4, RRM2B, NAPA, BLTP2, IQCK, ZFYVE9, GOLGB1, PFKFB4, PRELID3B, GPR21, ACSL3, NEK6, ZSWIM1, SNAP23, NUMA1, ATG16L1, RC3H2, PTK2, PHLDB3, RIMS2, MIDN, RAB3D, SPOP, SEC16A,
HDC, DPY19L4, YWHAZ, COX8A, GADD45G, NFS1, ZHX1, PDXDC1, SIPA1L3, TMF1, PHOSPHO1, CGNL1, TRAF2, RTN3, B9D1, RASEF, TJP3, DRG2, SPRYD4, TP53INP1, RANBP2, TOP3A, NR2F2, GPAA1, VAV2,
TMEM106A, COQ7, HDAC11, CYC1, SRP54, EHMT1, SLC35E1, SPECC1, YIPF4, COG6, ZZEF1, RGS19, PHF20, DYNC2LI1, TRPT1, EEIG1, RPL8, ATF7IP2, SLITRK6, ARRDC1, SECISBP2, NEU4, NSMCE2, MTDH, ZBTB7A,
ANKRD46, PEMT, EDF1, IL20RA, EAPP, DYNLRB2, AMIGO3, GCC2, LRRC14, ZNF652, ARL1, PCDH17, SLC33A2, LIN7B, RIMS1, TCTA, PPP2CB, FBXW5, FBXO16, ADAT3, DNAJA3, CHD6, TDO2, OAT, SCAND1,
RIDA, GSR, AMACR, SLC35H1, CTSA, MYO1G, COG7, COPB1, RABEP2, RABEP1, ZNF556, IFT52, BABAM2, UGDH, ST13, MOCS3, CPM, PMPCA, PSMD12, ZNF66, SBNO2, MAPRE3, RAB1B, SHQ1, UBR5,
BBS5, AURKA, ARMC2, CLIC3, WDR26, NUCB2, OCEL1, JUND, IFT54, OR2AE1, ZNF512B, NCBP2L, PDE11A, SULT1A1, ZFP64, ACOX3, DAB2, PRPSAP2, MFAP3L, VPS37A, DAPK3, DCTN5, GALNT7, LDLRAD1, AGR3,
GPX4, BCL7C, LAP3, RBM39, RGL2, INPPL1, AKR7A3, GK, ULK2, PCMT1, MIA3, RECQL4, BBS1, GATM, LRRFIP1, ERGIC3, ITSN2, GOLGA2, PTK6, ZNF706, TMEM185A, TAL2, BSDC1, HSD17B14, DUSP4,
SGTA, TRAF4, HECTD1, RGPD5, KCNK6, TTLL7, DNAH7, TARS3, SLC30A6, DHX15, GFPT1, LCOR, ERAL1, PGM3, PIP4P2, REEP6, CABLES2, CLCN3, DNAJB1, ACOT8, SYT9, CIB3, CREM, BNIP3L, CDRT4,
GPR52, DPH1, KIFC2, COPS3, UBE2V1, PER2, MAK, CERT1, SUPT6H, CA1, UBFD1, MS4A7, TNFRSF19, VPS28, MAP9, ONECUT2, SNX11, MAN1C1, CHRAC1, KMO, CDH26, MAP2K4, WSB2, MYADM, HPX,
CECR2, CA5B, PRORP, KREMEN1, IQCJ, CTSO, SHMT1, ATAD2B, FAM120B, PSMB1, SOX2, ZNF200, RAE1, MON2, PPEF1, NXPH1, ATP13A4, SLC12A1, MTSS1, LRRC31, VEGFB, CITED4, PLAAT2, ZNF540, RORB,
ECPAS, SCFD1, YPEL5, SLC2A8, SCGN, RGPD8, NFE2L1, PDGFD, ACOT6, SPCS1, ETNK1, RNF40, DNHD1, CDC34, BCKDHA, CAPS2, FKBP2, CHD2, ADAM20, PRKACB, COX6C, ZNF517, FZD3, CYB5D1, RAD9B,
MIPEP, ZNF804A, RBM11, RBM18, PNPLA7, BAIAP2, MAN1B1, CXADR, OXR1, MRPL27, TRIM3, ABHD12B, INSR, LRRC37A, VAPB, NDUFS7, ETFDH, CBX4, MBOAT2, RBKS, SH3GL1, SLC61A1, TSC1, USP7, FAHD1,
GTF3C1, TMEM67, RAB10, RABGAP1, SIRT2, MED16, CSE1L, ANKRD13C, ZNF257, YIPF6, ATG4A, DNAI4, EARS2, INTS8, MARCHF2, SCAMP4, SLC25A16, GPC3, DALRD3, MAP7, NOL11, COPZ1, PDCL, TXNDC11, ATAD2,
TWF1, IQSEC1, ARMC3, LRRC37A3, DERL1, NLRP12, ZFYVE16, CALCOCO2, EIF2AK3, CCDC110, CPE, STX16, RNF121, CACNB4, HSFX1, EEF2K, AKT2, GPR180, NUDT4, LRRC37A2, ZNF41, ZNF626, ARPC5L, PTPN1, SPEF1,
SMG6, GRB7, PDK2, HEATR5B, PSMD8, GOLGA3, ZNF624, ATXN1, ROPN1L, FBXL5, BCAS1, TRPC4AP, SLC2A13, SERF2, LRP2BP, CRYL1, GSPT1, ANAPC2, STAM2, MYO18A, TXK, FOXP1, NGLY1, SLC35B1, AP1G1,
PWWP3B, ZNF91, RAD54B, YIPF2, SFMBT1, LCA5, RAB22A, CDC50A, NCOA1, PLA2G4F, ZNF442, PPM1L, RGPD4, MYO5A, PAFAH2, RNF185, PECR, RNF167, RAD21, GYS1, TATDN1, RABEPK, TRPV1, LARP4, BSCL2,
PRICKLE2, MAPK11, POLN, CCDC117, DOCK9, SCOC, TMEM50B, MAST2, SLURP1, CISH, PHF8, SLC25A11, TMCC3, ENOX1, TMTC2, LRATD2, ACP2, CASP9, LCMT1, PI4K2B, USP5, BCKDHB, FBXO25, CAPS, PDZRN3,
NLRP2, MTMR12, CBFA2T2, ANKRD37, ATP6V1G1, ZMYND8, CRNKL1, KRT15, CLN3, ZBTB26, DDX1, CA3, NDUFB9, CRISP1, OR51Q1, MED23, CAMK1D, OSBPL8, ZNF492, RSPH3, FASN, GNA11, CDKL5, SLC35A3, ATP6V1E1,
AUH, MAPK10, NPL, SLC25A32, CHMP2B, RUNX1T1, PAFAH1B1, ZNF404, LRRC59, USP33, DNASE1, RYBP, PDK3, TAS2R7, RHPN2, BCL2L2, SERAC1, RAP1GAP, FBXO36, RGS16, TMEM65, SERHL, LRRC8E, PEX13, CREB3L1,
CA2, REST, DHRS7B, NUDT22, PPIL6, OTUD6B, NKIRAS1, NEIL1, UBAC1, SHANK2, SBNO1, ZNF44, CLOCK, ZNF43, UBR1, PTPRN2, CBLN2, CRY2, SPAG4, KPNA2, TMEM128, NBN, GPR160, ZHX3, SYCP2,
FGFR3, VPS13D, TMEM87A, PEX19, ATP6V0C, RAB14, DACH1, RFX2, E4F1, RNASE8, MED29, CCNE2, EME1, TOP1, ZSWIM3, DOP1B, MORC4, NANS, RNF157, UGT2B17, CTTNBP2, MUC19, SYP, PSMD6, MBOAT1,
MGRN1, RGPD1, NT5M, ZNF654, ZNF56P, UNC13B, SYS1, LNX1, SURF6, AVIL, TCEA2, TLE5, ATP2A3, JARID2, GSS, GOLGA4, ZC3H7A, ACSS1, RNF103, TOM1, ACADSB, PDSS2, GRSF1, PLEKHG6, BMP7,
KATNIP, AP3D1, EPHA7, ACTR5, MEPE, CNTD1, CMTM4, UGT2B7, USP50, ZNF253, TMEM62, GSN, ATP8A1, DHX35, SLAIN2, ASAH1, BRWD1, NCOA5, ACOX1, PDE3B, ZNF329, MEIS1, BET1L, LONRF1, UBE2N,
CEACAM8, SNF8, ZNF555, RPS21, ZNF440, DENND1A, LIN54, PHIP, EIF3H, ARF4, SEPTIN12, MFSD1, RASSF1, CUEDC1, NUBP1, TMEM63B, FLII, UBE2Z, NDUFAB1, REEP1, USP38, ELL3, CEP76, BPTF, BAZ2A,
EFCAB6, SLC25A17, RASSF3, SDF2, ADGRV1, DECR1, ZNF709, LDLRAP1, XYLT2, SLC12A2, WDFY3, DYNLRB1, CRIP2, AFF1, NEK11, KCND2, TELO2, MAPK8IP3, RNF181, PRDX2, B3GNT7, HMOX2, TUBB1, CBR4, MIGA1,
DENND4A, VAPA, CDKL4, TREH, TMEM80, AMDHD2, PABPC3, FEM1A, UBE2G1, MRPL19, PLCB3, ARHGAP10, PIGQ, ZBTB37, SPSB3, PACSIN3, RNF125, UAP1L1, NDRG3, RGPD2, PABPC1, SLC25A38, PYM1, RASGRF1, G3BP2,
TSG101, ELMOD2, NECAP1, STARD10, SASH1, ZNF700, OR13C9, CAPN7, ZBTB46, GK5, FLYWCH1, RPN2, NRDC, ATP9A, S100A16, TUBAL3, KIAA0232, BTAF1, AHI1, UPF1, DLX3, IGSF8, DNTTIP1, SRPK3, ZNF443,
RETREG1, NCOA6, NPDC1, DBP, B3GNT2, ZNF493, DEDD2, ZNF433, RGS11, GCAT, GABRG3, ZNF222, ARFIP1, GUCY1B1, CTH, RAB28, GDPD3, PHF12, HSDL2, HOMEZ, TXN, TFF3, EVL, TMEM141, ZNF136,
POU4F3, ZNF100, RNF141, PLA2G4C, IBTK, ABHD3, DUSP16, TFPT, MACROD1, ETFRF1, CD63, RORA, LPIN2, ANKRD30A, TESC, DPP7, RIPK2, CNOT7, HOXB2, IMPG2, HELZ, SPRY1, TRUB1, RBM19, DIP2B,
LDLRAD2, SLC4A1AP, ERGIC2, MAP3K13, PEX3, CGA, VPS29, RPS15, OSR2, SNX21, USF3, TLE6, BCKDK, XPNPEP3, ARHGAP5, MMAA, TIRAP, EFHC2, MAPKAP1, IPPK, ALKBH7, NUDT12, ZNF506, ZNF572, KBTBD7,
KRT18, GATD1, FUCA1, MTHFD2, EP300, OR9Q1, TBC1D15, CIBAR1, LRBA, CEMP1, MLPH, MACO1, CENPQ, SLC45A3, SERPINB6, TSPYL1, RPS6KB2, SGSM3, PRSS27, STARD3, PHKG2, MARVELD3, VPS54, ZNF254, SLC66A3,
HBS1L, SERTAD3, HEBP2, SURF4, STRBP, VRK3, SON, ARID3A, RAVER2, LRRK2, PPP4C, PREPL, VAMP8, KRCC1, NUFIP2, RBPMS, OR4P4, SYAP1, APPL1, VEZT, TEF, SLC30A9, ZNF682, GKAP1, PALS2,
NR6A1, ACVR2A, PRSS35, AGPAT3, PXMP4, CHMP4B, OAZ1, RAPGEF5, ITPKC, ZNF557, NEK5, SYNJ1, ARHGAP24, SUPT7L, RRH, CITED2, NUBPL, PPFIA3, ERMP1, PSMD13, PDRG1, USP14, ADI1, SLC35A1, CPNE3,
MTMR3, TP53INP2, RWDD2A, OSGIN2, LIME1, PUM2, ETAA1, RGS10, P4HB, ELP1, ABCC12, AZIN1, BLTP1, SCUBE3, ABHD10, STX18, CLN8, SPATA2, CSAD, ZNF714, AKR7A2, RHOH, NECTIN2, MCOLN1, ADORA2A,
SPRYD3, RAB40C, SCD, BLVRB, GALM, RAB8A, GTF2F1, USP30, NDUFA8, ZNF85, CEACAM7, HOXC12, NBEAL1, ZNF263, RAB1A, TP53RK, PSMC4, TTC3, COX17, ERBB2, ABCA5, SHC3, LLGL1, ATP5MC1, MRPL54,
FZR1, PIGU, MAGEB3, KCNS3, BAMBI, SOX6, GNG10, GCNT7, CYB5R2, ACYP2, BTRC, ITPRID2, CASQ1, PCDHB4, JAM2, LIPH, FABP6, TMEM86A, CCT6B, TNFRSF10A, CRAT, ENTPD7, ZNF229, PCYOX1, CNTN1,
UBQLN1, SAR1B, SMPDL3A, FAM8A1, PPP1R9B, SUSD1, UBL5, ZNF429, ARFIP2, PRKCH, HSP90AB1, DMXL1, LRFN2, TBC1D24, SPAG5, KIF9, MRPS18A, NEXMIF, ABCB9, RASSF6, ZNF99, PSCA, NME4, FKBP8, IFT172,
ZNF763, RREB1, TAF1B, DNAJA4, HS6ST3, KIF21A, NOCT, DOHH, PCYT1A, DNAJB2, TM9SF3, WDR1, ARFGAP3, CEP250, RHOB, TPM4, CYP26A1, NEK4, SLC9A8, PSMD5, RHOA, TBC1D12, TSPAN1, PTPRJ, ACTR8,
SLMAP, COQ10B, ATP6V1H, DHRS3, SYTL3, SETD7, HEXIM1, BCL3, CDS1, AP2S1, XRCC6, MGAT4A, PDLIM3, CYP4V2, LYRM2, CD163, PIGT, TUSC2, GGT1, PAGE4, KIF1B, HSF1, ZFP36, ZNF486, BCAM,
ZNF491, RIPK1, NIBAN1, PDPK1, ZNF708, SLC9A2, CAPN9, ASXL2, HINT3, BBS10, RSRC2, CEACAM5, SPAG17, ALDH8A1, GPRC5C, GARNL3, GABARAPL1, GGT2P, B4GALNT2, PAIP2B, EAF2, DYNLT1, FARP1, WIPI1, RET,
LRGUK, STUB1, BNIP3, PPCDC, CYRIB, CLIP1, SLC9A1, MRPL44, ARHGAP1, METTL9, TRIP4, CRAMP1, PPP3CA, FLOT2, MKNK2, SP1, ZSWIM5, ZNF75A, ERBB4, BANK1, LRP1B, RNASET2, UGT2B11, INS, PDCD6IP,
PSMA1, CFAP70, FRYL, OPLAH, RALGPS2, MDGA2, EMILIN2, PKN2, NCOA3, RALA, PPP1R3D, ZNF117, SLC2A10, CTSH, REPS2, VPS13A, PCDHB16, RELL1, COQ4, SKAP2, MYB, SLC33A1, EPS15, GMPR, TULP4,
GRK2, MEX3D, PPT1, IFT88, ZNF638, NRK, ZNF213, NAT1, PPP2R3C, COPE, ZNF781, RPL3, SPATA17, LMX1B, PLXDC2, TAS2R50, PGPEP1, NDUFV2, GOLPH3, TXN2, GRHL2, SLC35A2, UBN1, MFSD8, CYP2J2,
TMEM59, ZNF175, HSD17B1, ZNF93, GFM2, CYSLTR1, NTAN1, GMDS, CBX8, ORAI3, TFAP2C, MUC6, IRGQ, MOSPD1, SLC10A7, SEC24A, SLC35F5, HSP90AB2P, PELI3, YAF2, CLPTM1, CALHM4, TMED1, YPEL3, LY6E,
PGRMC2, GGA2, PRDX1, EDEM3, HSH2D, FBXW8, ZNF563, HSPA1A, TMEM144, SLC22A17, OR1L4, MAGI1, SNRPA1, KRR1, RPL23A, EHHADH, STX12, GDAP2, HIP1R, PIAS3, MAP4K3, E2F6, FAM32A, LCORL, NKAP,
USP53, MTA2, XKR6, MAPK3, PPP1R1B, SNX3, TBX2, MYO9A, RPS19BP1, CBLN3, AKAP7, PSD4, WBP2NL, SENP2, DVL1, ASCC2, MTMR9, ARID2, MAN1A1, RMND5A, SLC25A22, ZNF597, TCTN1, MPHOSPH6, TPPP,
GRB2, ANK3, UEVLD, TFDP2, DNAJC13, DMPK, ATG2A, SCYL2, LEO1, COL14A1, MIS12, SLC25A42, DDX17, L3MBTL2, KRABD5, RNF213, PRRX2, GPR107, GABRD, GET3, CLN5, SLC39A8, SYNGR1, NEK8, BOLA2,
RPL41, PCLO, NXPH3, ZBTB7C, GTF3C2, DGCR6, HIGD1A, SNX25, GNPDA2, NBEA, RUNDC3B, RGS9BP, EFS, DENR, GAPDH, APPL2, PTOV1, QDPR, MRPL41, DOCK6, ALDH1A3, ZNF594, ZCCHC4, TAT, OR2A7,
S100A1, ZNF568, MYCBP2, NDUFA13, COPA, SETX, PFDN4, ZBTB6, ZNF875, THUMPD1, KCTD6, PSMB6, WBP11, CILK1, SLC60A2, ANKRD17, ADCY5, MAST3, TCAP, DHRS13, CNNM2, ZNF439, KPNA1, SYNPO2, RPL35,
ZNF596, PCYT2, TESMIN, RAB26, FZD6, SLC38A1, DNAL1, SLC26A1, LONRF2, KRT9, RBBP6, ANKFY1, KRT8, PDZD11, HSCB, NUDC, EXOC7, NSF, CIAO3, GSTA3, TAPT1, FLYWCH2, UBE4B, CPSF1, SLC1A5,
EIF2B4, PPHLN1, SLC30A4, CRISP3, E2F5, BAALC, IGLV4-3, NDUFB4, PCCA, CACNA1D, SEPHS2, DLX1, RALGDS, ZNF571, UBR2, GORASP2, PRSS8, KLHL8, POLR3E, GUF1, ACOT4, UGT2B28, THRB, NRIP3, ME1,
GP2, MYCN, TMTC3, INVS, KIAA1143, QPCTL, AKAP9, ZNF573, PCDH9, GTF2E2, CAMK2N1, SYNJ2BP, SERINC3, LRRC56, CCDC25, SEMA3E, ARHGAP8, EXPH5, SLC16A9, AADACL2, PER3, HSBP1, ENPP1, YIPF1, MED22,
MLF2, VWA1, RPL30, CCDC97, MAP3K8, NPLOC4, ZNF30, BRD3, CAMKK1, AP1B1, ZNF609, TPH1, BCAP31, GLUD2, MAGED2, CARD8, SEPTIN9, MAGEC1, ZNF417, TM9SF2, SETD4, TSPAN12, CEL, ROBO2, ENTPD5,
ZNF569, TMEM117, CNOT6L, PTPA, ACSM3, ZNF665, ZNF710, OR52L1, PRP4K, ZNF283, PPP1R2, AGTPBP1, CTDSP1, NR2F6, GUCY1A1, DGKD, ZNF544, CDIPT, ZNF625, MAGEH1, ZNF223, EPS15L1, CPEB3, RANBP3, RAB11A,
TRIM62, COX7A2, PALMD, ATP2C2, DSN1, GNAQ, API5, ZNF780B, FBXO43, LRRC46, FBXW7, DYNC1LI1, ZNF221, ACADVL, EIF3CL, DHFR2, RTF1, DYNC2I1, ZNF483, DLG3, NEDD9, TARBP2, PLK2, TSPYL4, EIPR1,
COPS4, SRRM2, XRN1, RARB, ENTPD8, NOMO2, YWHAB, CDH5, ZMYND19, ID2, SNX6, GAK, PARP12, ENTPD4, ITGB1BP1, TBC1D9, PLCH1, ITSN1, HLCS, PAK4, CEACAM6, HEATR6, FGFR4, TNKS, BRF2,
CORO1B, CCDC127, GDF15, TNFRSF13C, NOMO3, POP1, CD24, ZNF331, NCOR1, USP46, SEC24D, ZNF174, SLC9A7, ZNF19, GORASP1, HACL1, GLUD1, RAB5B, NPHP1, FKBP4, LIPC, ZNF230, SURF1, VWF, VPS53,
ZNF622, CD9, CBX5, IGLV1-51, ATG16L2, LONP2, LIMK2, SFXN2, ATP6V1B2, TNRC6B, FOXP3, ZNF441, ABCA1, MDS2, CYBRD1, TTC14, PSMD1, NRIP1, MLF1, STK17B, ZFAND3, AFF4, RPAP3, ABCG1, ZNF14,
COMT, PDE5A, AKR1A1, TAF9B, SLC9D1, PLXNB2, DNAJC12, OR2C1, RHBDF1, EEIG2, SNAI1, CCL22, TALDO1, NUBP2, NEU1, IPO11, PARD6B, ANKRD54, DNAJA2, UBE3B, SPAST, RUFY3, TSLIG3C, CASZ1, ARFGEF3,
GDPD2, PRDM4, IGHMBP2, MORF4L2, ATP7B, CALM1, ETFB, ZCCHC2, JAK1, PPP2R5A, KIF3B, ZNF681, GSTT1, ZNF718, WFS1, ZNF605, DRG1, UGT2B4, CRYZ, NXPH2, WDR19, SLC39A3, PADI2, MPDU1, TOX3,
GPX3, TMEM181, SPRY4, ELP3, RANBP9, FZD4, SRP72, KIAA0513, PPP1R3B, MTUS1, ZNF20, EPS8L1, BAK1, PCM1, HEMK2, SAMD11, SAP18, STAT2, CAMTA2, PSME4, POLR2L, FBXL3, GUSBP1, IQCH, UGT3A2,
CCNC, TMEM87B, NAPG, SYNGR2, CABLES1, SNX14, FBXL6, ANKRD18A, KCTD9, FBXO27, NHERF2, CPNE2, CDC37, HOOK2, RAPGEF3, TRAM2, SLC4A8, TMEM135, ABHD8, MRPL28, MTA3, OR9G1, PIK3R2, SMAP1, CENPO,
SYT1, PREB, CILP, CDC42EP5, ZNF785, PCGF3, ALG10B, LRRC41, FBXO21, ALKBH3, PSMA5, MRFAP1, RAPGEF2, PHEX, SLC20A2, ZNF776, EPB41L4A, GPT2, SPATS2, CCDC125, TDG, RP2, HIBCH, ACOX2, HOXB3,
KLHL2, QRICH1, UPRT, TSGA10, TOB1, CCDC40, DNAL4, CLMN, NFU1, DYNC1I2, SNX10, OSTF1, B3GALNT1, TAS2R5, ARMCX5, ANXA4, RPP14, LRIG1, ARID1B, OR4C11, KCTD2, CTNND2, ABCC11, PLS1, TBC1D23,
SLC23A1, NMD3, ZNF552, PDLIM5, SNX17, POPDC2, MFSD11, TEC, ENOSF1, CYB561, BLZF1, NDUFC2, COX18, AGL, COBLL1, MRPS30, GPATCH3, IFT81, VPS13C, LMO7, IFNW1, KLF2, CTR9, SUOX, SRR,
ZNF530, SANBR, ASF1A, IGSF3, UQCRB, YTHDC1, SGCG, TMEM165, B3GAT3, ADAMTS19, MACROD2, BZW1, PRODH, ZNF396, ZNF24, GRM4, TMEM63C, CYP2R1, PHKA2, GPR137B, TUT1, SPRED2, TASP1, SLC31A1, UBE2L3,
SLC5A11, ST3GAL1, TOMM70, COG3, FIG4, ZNF747, TBC1D8B, ADIPOR2, RAB18, NANOGP1, STX4, VTI1A, DGKE, GRPR, PGLS, CDK2AP2, RFK, PDZD2, GPR31, RAB17, NME6, POLM, GOLT1B, FBRS, ITCH,
CAPN13, PSPC1, IL13RA1, CYB5R3, LRRC8B, PLA2R1, GPR137, R3HCC1, MED8, DGCR6L, DIPK1A, RAD23B, PRSS22, CLIC4, ROCK2, PIH1D1, DOCK8, AGBL5, CDKN2AIP, SULT1A2, STIM2, HSP90AB4P, MCPH1, TBC1D10A, NPC1L1,
MBD3, KLHDC8B, SDC1, ARPC3, GAB1, MAEA, ZFAND6, CCDC28A, VLDLR, ZDHHC11, TIGD3, ANAPC10, RAB11FIP1, RPL15, ZNF740, TPMT, FOXJ3, KRT19, USP16, CC2D1B, NR1D2, COMMD1, SI, ZYG11A, UNC119,
UBE2E2, LIMA1, DLG4, RNF25, MCAT, SFMBT2, LEMD3, RAMAC, ALDH4A1, H2BC3, BCAS2, HS1BP3, BANF1, KIF27, RPS6KA6, CCNF, SNX13, CLDN4, FRS2, PPM1H, SLC16A6, ZMAT5, RBSN, CD164, LRSAM1,
TMC5, CPO, MYO6, SUB1, SCRN3, ATP6V0B, PTF1A, ARMCX3, PSMC1, SEL1L, KLHL22, ZNF570, ST20, MMUT, ALDH2, ZBTB4, UBE2C, TSR2, ZNF292, GTF2B, SLC1A4, OSBPL6, ZMAT1, SLC37A1, CFAP263,
STRA13, TAF6L, PHPT1, SLC46A3, EPM2AIP1, RPS6KA1, EVI5L, ANKRD50, ZP1, HCFC1R1, SLC35D1, IL17RC, TMEM134, LRRC24, LYPD3, COBL, H1-3, OR4L1, EID1, DDX31, OCIAD1, ZNF627, FMNL3, HEXA, MORF4,
ZNF430, PICK1, H1-10, MID2, MLH1, SUDS3, CETN2, SH3RF1, QPRT, MRPL39, ZNF703, RAB11FIP3, HEXIM2, NSFL1C, TTC9C, MSI2, METAP2, PDGFB, ZNF266, RPS26P10, NDUFB10, ALAS1, ORAI1, SENP5, TOX4,
SERTAD4, ZNF444, ZFP3, EFHC1, KLHL27, ZNF558, RPS6KA5, TBC1D17, STK36, GRHL1, MXD1, GPATCH2, SLC35B3, OR10K2, CREBL2, GPR108, RTL8B, SMC6, CDYL2, ADD1, PARN, TRAPPC5, GNG13, WRN, SH2D4A,
GSTCD, KRT37, INPP5A, CD2BP2, CHD1, TMEM11, AZI2, SLC66A1, CELP, TPD52, NUP88, TFAP2A, RBM23, ZNF101, FAM86B1, USP34, CDC42BPG, FAM114A1, FAAH2, CYB5R1, RXRA, LRRK1, AGA, GALNT6, RAD1,
TMSB4X, GABARAP, XBP1, CTNS, HOXA13, GNS, PTP4A1, DUSP5, EIF4G3, IGFBP2, TLE4, RAB9A, DOCK1, PIGZ, ZNF141, SLC44A2, ERBB3, DEGS1, SIDT1, GTF3C5, RAB3A, ATP6V1A, TMC4, ZBTB3, R3HDM2,
PRLR, SULT2B1, KIF22, VPS33A, ST6GAL1, SLC30A7, CD2AP, APOO, SPG11, HELB, SPDEF, DGKZ, LASP1, TOM1L1, CDADC1, ANKRD22, SGMS2, IREB2, IRAK4, KLC2, CCDC59, EPM2A, AGR2, ZNF529, HSD17B12,
ZNF768, PYROXD1, GYG1, UBE2NL, MOV10, VTCN1, DHRS4L2, BCCIP, EFHD1, ECH1, TNFRSF1A

Low expression (2987):
MTMR2, SLC36A1, PUS3, SLC23A2, PLA2G5, MRPL16, CNTF, LIPA, ADGRB3, SLC17A2, ZNF775, CACNG3, SYT11, BTBD8, YTHDF1, TRHR, MGAT4B, FABP2, ODF2L, HOXD12, PRKY, PPARGC1B, PDPN, LMOD3, MYBPH,
LRRC55, CFHR3, THNSL1, S100Z, GLT6D1, FADS1, SCGB3A1, FOXD2, BSN, PVALB, DEFB104A, TAAR1, LPXN, PFKP, GPRIN1, SLC60A1, STARD4, STEAP3, GFAP, SERPINB10, MYC, UBTD2, KLF12, PLEKHF1, CPXCR1,
GUCA2B, OR2C3, KIF6, NRSN1, MMACHC, ABCD4, DEFB114, MOGAT3, DDB1, TMEM18, ATP1B4, GNLY, CCDC107, RSAD2, MTMR11, LRRC30, ZEB2, YY1, HORMAD1, TSSK4, MUC17, PAM, DAB1, ME2, ATP11C,
TCOF1, HAMP, OR4M1, ADCY8, L3MBTL4, GIMAP1, LRRTM4, NODAL, OTOP1, EBF2, CD3G, AMH, NUDT8, ZNF696, HPD, DLK2, MTA1, CRP, ADAMTS5, KBTBD8, CCN6, DIO3, IFNA1, GPR26, CLCA1,
AFM, OR10T2, SDC3, WSCD2, ADORA3, ANKRD7, SNCAIP, OR5H14, IKBKE, OR2L1P, F12, AFF2, KLF14, ARHGEF17, GPR45, TOP1MT, GABRB3, STAT6, CHIA, PRPF19, MAX, FAM43B, ADAMTS8, CTSC, PCDH12,
SLC6A19, RILP, TMCO6, TCIRG1, OR4X2, KRTAP10-7, GPC2, KAAG1, ACTL8, SLC38A5, INHBE, A4GNT, IGF1, SLC6A18, TMC3, SYN3, SH2B3, CLEC4C, ITM2C, CRYGN, PAK1, CSF1R, FAM81B, SSTR2, MS4A6E,
SPANXN4, PHYHIPL, SPP1, PRDM7, IL1RAP, PDHA2, FAM24B, UCN2, HYAL1, HOXD13, TRIM56, ADAM23, GLP1R, ZNF80, CD22, RBMY2BP, PAX3, PGC, TAF6, GLDN, HPS1, TRABD, GRM1, KCNQ4, PRKX,
SYN2, APOC3, SYT6, PHYHIP, MAGEB2, ARHGAP20, ADAM28, SPRR2A, CHI3L2, MATN1, TRIM54, SERPINA2, TNNI1, PIWIL2, EVC2, LTBP3, RSPO3, BEST2, FGF10, NEU2, CACNB1, LGALS13, JCHAIN, BACE2, OR6C70,
BATF2, EPHA8, DNM3, KCNF1, PGLYRP4, SIGLEC6, SCRIB, CD2, CALHM5, SFRP4, ST6GAL2, TRH, MARCO, WNT2B, ADA, WSB1, TAAR5, CREB5, MMRN1, CCR10, NRN1L, LRFN4, NPBWR1, MEP1A, KLF13,
PLCB2, COXFA4L2, NUDT2, RGS14, NLN, STK32A, RCSD1, SPON2, SAA3P, DBN1, SP140, IGLV10-54, CCBE1, KCNE2, KLF7, ALK, SLFNL1, TAFA3, CCNYL2, PARP4, FOXN3, EXOC3L2, CDKN1C, CRYBA2, AMBN,
PNLIPRP2, GJB6, FRS3, GRIK3, ZBTB47, SFTPB, CTSZ, MLXIPL, KRTAP10-1, FMN2, MRGPRX4, NR1I3, ADAMTSL1, CAPSL, APOE, OR4A16, CD300LB, TEAD2, OR11H1, L3MBTL3, EPHB1, OR1F1, SEC14L3, CR2, JRKL,
MMP10, ZNF157, TMEM138, SYNPO, GABRB2, CRHR2, GIT1, LRRC7, BARX1, MAML1, DEFB107A, ALDH3A1, HMGCLL1, DOK1, PKD2L2, CBL, GAL3ST3, CCL8, CACNA1E, OR10J1, TBX19, OR5A1, SYCP1, HCRTR1, HAVCR2,
JAM3, MEGF8, CCDC136, CLEC4G, FAM124A, CLEC4F, VWC2, DLEC1, KCNN2, NR2E1, GP5, COL4A4, RGMA, GPR152, ADORA1, GABRB1, CHIC1, COL3A1, GHSR, CPLX2, EFHD2, TCP11, STXBP2, LCE3D, CTXN3,
CERKL, CDH24, KLB, PON1, CACNA2D3, ASGR1, HTRA2, ITGB3, CRCT1, MYL4, IFNA5, KCTD17, CD38, ATP10B, GALNTL5, OR8A1, IL2RG, IL5RA, PRAMEF7, WFIKKN2, GLI4, MKX, PIK3R5, DRD4, ADH6,
TLN1, XIRP2, TMEM26, ITGA2, KLHL30, TAS1R2, RCVRN, SLC22A2, HDGFL1, SLC6A13, ARHGEF15, ETS2, ACTN2, F13A1, ASB10, IL15, AMPD2, CD47, PTGFR, FANCE, SORCS1, MAB21L1, FCMR, WNT10A, TRDMT1,
OR2J1, RNF217, SLC41A1, IL13, C7, TMEM119, PGBD4, CCK, GPRIN3, FAP, MIXL1, ZEB1, OR10R3P, SEMA3G, SMYD1, TUB, MAL, CLIP2, ADGRB1, CHRNB4, GRID1, GDPD5, REEP2, AQP1, COL11A1,
NSMCE3, WDR64, IL1A, TEX28P1, SLC25A34, ASTN1, CXCL5, TFAP2E, SOX8, IRX1, ANKRD13B, TULP1, B3GALT1, PDE6A, CCNJL, GAGE12C, CLC, COL8A1, EPHX2, COL19A1, FOXL1, MXD3, SLC17A8, OR10W1, TNFSF11,
HTR3A, GYPC, FGR, IFNA7, SPSB4, HAND2, GSG1L, PHLDB1, MYO7A, OAS3, IL22RA1, LOXL3, RXFP4, TKFC, MARCHF1, PTCRA, MCC, MGAM, AGXT, PITX2, CSPG5, RPH3A, IL4R, TAL1, GSTM4

Gene list: HCC1419
disease: primary ductal carcinoma (Cell Line Ontology, CLO_0003636)
